GOBP_T_CELL_DIFFERENTIATION_IN_THYMUS
Homo sapiens, MSigDB 2026.2.Hs, GO biological process

T cell differentiation in thymus

Exact source: GO:0033077

Members (56):
- ADAM17 (ADAM metallopeptidase domain 17)
- ADAM8 (ADAM metallopeptidase domain 8)
- AIRE (autoimmune regulator)
- BMI1 (BMI1 proto-oncogene, polycomb ring finger)
- BMP4 (bone morphogenetic protein 4)
- CAMK4 (calcium/calmodulin dependent protein kinase IV)
- CCR6 (C-C motif chemokine receptor 6)
- CCR7 (C-C motif chemokine receptor 7)
- CD3D (CD3 delta subunit of T-cell receptor complex)
- CD3E (CD3 epsilon subunit of T-cell receptor complex)
- CD3G (CD3 gamma subunit of T-cell receptor complex)
- CDKN2A (cyclin dependent kinase inhibitor 2A)
- CLPTM1 (CLPTM1 regulator of GABA type A receptor forward trafficking)
- FADD (Fas associated via death domain)
- FOXJ1 (forkhead box J1)
- FOXN1 (forkhead box N1)
- GLI2 (GLI family zinc finger 2)
- GLI3 (GLI family zinc finger 3)
- IHH (Indian hedgehog signaling molecule)
- IL1A (interleukin 1 alpha)
- IL1B (interleukin 1 beta)
- JAG2 (jagged canonical Notch ligand 2)
- LIG4 (DNA ligase 4)
- MR1 (major histocompatibility complex, class I-related)
- NFATC3 (nuclear factor of activated T cells 3)
- PSMA1 (proteasome 20S subunit alpha 1)
- PSMA2 (proteasome 20S subunit alpha 2)
- PSMA3 (proteasome 20S subunit alpha 3)
- PSMA4 (proteasome 20S subunit alpha 4)
- PSMA5 (proteasome 20S subunit alpha 5)
- PSMA6 (proteasome 20S subunit alpha 6)
- PSMA7 (proteasome 20S subunit alpha 7)
- PSMB1 (proteasome 20S subunit beta 1)
- PSMB10 (proteasome 20S subunit beta 10)
- PSMB11 (proteasome subunit beta 11)
- PSMB2 (proteasome 20S subunit beta 2)
- PSMB3 (proteasome 20S subunit beta 3)
- PSMB4 (proteasome 20S subunit beta 4)
- PSMB9 (proteasome 20S subunit beta 9)
- PTPN2 (protein tyrosine phosphatase non-receptor type 2)
- PTPRC (protein tyrosine phosphatase receptor type C)
- RABL3 (RAB, member of RAS oncogene family like 3)
- RAG1 (recombination activating 1)
- RAG2 (recombination activating 2)
- RASGRP1 (RAS guanyl releasing protein 1)
- RIPK3 (receptor interacting serine/threonine kinase 3)
- SHH (sonic hedgehog signaling molecule)
- SOD1 (superoxide dismutase 1)
- TESPA1 (thymocyte expressed, positive selection associated 1)
- TMEM131L (transmembrane 131 like)
- TOX (thymocyte selection associated high mobility group box)
- VNN1 (vanin 1)
- ZAP70 (zeta chain of T cell receptor associated protein kinase 70)
- ZC3H8 (zinc finger CCCH-type containing 8)
- ZFP36L1 (ZFP36 like 1 zinc finger CCCH-type)
- ZFP36L2 (ZFP36 like 2 zinc finger CCCH-type)
